Kinase: NEK1 (NIMA related kinase 1)
Organism: Homo sapiens
Source: KEA3, mentha library
Content: binding partners from mentha

Interacting proteins (35):
- PPP2R5A (protein phosphatase 2 regulatory subunit B'alpha)
- CAMK2D (calcium/calmodulin dependent protein kinase II delta)
- MRE11 (MRE11 double strand break repair nuclease)
- RPGRIP1L (RPGRIP1 like)
- CEP290 (centrosomal protein 290)
- VPS26B (VPS26 retromer complex component B)
- CTNNAL1 (catenin alpha like 1)
- ODAD4 (outer dynein arm docking complex subunit 4)
- MAP1LC3A (microtubule associated protein 1 light chain 3 alpha)
- ALS2 (alsin Rho guanine nucleotide exchange factor ALS2)
- NEK1 (NIMA related kinase 1)
- LRRK2 (leucine rich repeat kinase 2)
- WDR83 (WD repeat domain 83)
- FEZ2 (fasciculation and elongation protein zeta 2)
- EXOSC4 (exosome component 4)
- CPNE2 (copine 2)
- VTN (vitronectin)
- PKM (pyruvate kinase M1/2)
- CTDSP2 (CTD small phosphatase 2)
- PPP2R5D (protein phosphatase 2 regulatory subunit B'delta)
- KIF3A (kinesin family member 3A)
- SPATA7 (spermatogenesis associated 7)
- TP53BP1 (tumor protein p53 binding protein 1)
- NEK5 (NIMA related kinase 5)
- YWHAH (tyrosine 3-monooxygenase/tryptophan 5-monooxygenase activation protein eta)
- SKAP1 (src kinase associated phosphoprotein 1)
- KIF2B (kinesin family member 2B)
- TSC2 (TSC complex subunit 2)
- ATRX (ATRX chromatin remodeler)
- ZNF350 (zinc finger protein 350)
- PTPRD (protein tyrosine phosphatase receptor type D)
- TEKT4 (tektin 4)
- LRRK1 (leucine rich repeat kinase 1)
- CEP104 (centrosomal protein 104)
- FEZ1 (fasciculation and elongation protein zeta 1)
